Gene set: neostriatal neuron
Species: Homo sapiens
Database: Harmonizome dataset TISSUES Text-mining Tissue Protein Expression Evidence Scores
Set type: tissue
Association: protein-tissue associations from automated text-mining of biomedical literature
Measurement: association by text-mining

Genes (60):
- PPP1R1B (protein phosphatase 1 regulatory inhibitor subunit 1B)
- CHAT (choline O-acetyltransferase)
- DRD2 (dopamine receptor D2)
- PTK7 (protein tyrosine kinase 7 (inactive))
- PPP1R9B (protein phosphatase 1 regulatory subunit 9B)
- CCKBR (cholecystokinin B receptor)
- ANKRD2 (ankyrin repeat domain 2)
- CDK5 (cyclin dependent kinase 5)
- NRGN (neurogranin)
- TAC4 (tachykinin precursor 4)
- ARRB2 (arrestin beta 2)
- PTBP1 (polypyrimidine tract binding protein 1)
- PVALB (parvalbumin)
- CCKAR (cholecystokinin A receptor)
- TAC1 (tachykinin precursor 1)
- PENK (proenkephalin)
- ARRB1 (arrestin beta 1)
- REXO2 (RNA exonuclease 2)
- SCRT1 (scratch family transcriptional repressor 1)
- KCNC4 (potassium voltage-gated channel subfamily C member 4)
- NFKBIZ (NFKB inhibitor zeta)
- TH (tyrosine hydroxylase)
- NTS (neurotensin)
- HTT (huntingtin)
- CCK (cholecystokinin)
- NEFL (neurofilament light chain)
- TMTC1 (transmembrane O-mannosyltransferase targeting cadherins 1)
- GAD2 (glutamate decarboxylase 2)
- ARNT (aryl hydrocarbon receptor nuclear translocator)
- PPP1CC (protein phosphatase 1 catalytic subunit gamma)
- TNFRSF14 (TNF receptor superfamily member 14)
- PPP1CA (protein phosphatase 1 catalytic subunit alpha)
- GRM4 (glutamate metabotropic receptor 4)
- CAV2 (caveolin 2)
- KCNA4 (potassium voltage-gated channel subfamily A member 4)
- FDPS (farnesyl diphosphate synthase)
- TACR1 (tachykinin receptor 1)
- TACR3 (tachykinin receptor 3)
- GRIN2B (glutamate ionotropic receptor NMDA type subunit 2B)
- GRIA1 (glutamate ionotropic receptor AMPA type subunit 1)
- CABIN1 (calcineurin binding protein 1)
- SST (somatostatin)
- NGF (nerve growth factor)
- JAG2 (jagged canonical Notch ligand 2)
- NLE1 (notchless homolog 1)
- TRPC7 (transient receptor potential cation channel subfamily C member 7)
- CHRM3 (cholinergic receptor muscarinic 3)
- OPRM1 (opioid receptor mu 1)
- KCNA1 (potassium voltage-gated channel subfamily A member 1)
- NDUFB11 (NADH:ubiquinone oxidoreductase subunit B11)
- PSENEN (presenilin enhancer, gamma-secretase subunit)
- GRIA4 (glutamate ionotropic receptor AMPA type subunit 4)
- HDAC2 (histone deacetylase 2)
- NPY (neuropeptide Y)
- MGAM (maltase-glucoamylase)
- SLC8A1 (solute carrier family 8 member A1)
- SLC17A7 (solute carrier family 17 member 7)
- SLC17A6 (solute carrier family 17 member 6)
- DLST (dihydrolipoamide S-succinyltransferase)
- SYN1 (synapsin I)
